Phenotype: abnormal spongiotrophoblast layer morphology
Species: Mus musculus
Database: Mouse Genome Informatics, Mammalian Phenotype annotations of single-gene genotypes
Description: any structural anomaly of the middle layer of the placenta between the outermost giant cells and the innermost labyrinth layer; it has a structural role and also produces several layer-specific secreted factors
Identifier: MP:0004255
Parent terms: is a abnormal trophoblast layer morphology; is a abnormal placenta junctional zone morphology
Child terms with annotated genes: abnormal trophoblast glycogen cell morphology (11); abnormal spongiotrophoblast cell morphology (15); abnormal spongiotrophoblast size (28); absent spongiotrophoblast layer (4)

Genes whose perturbation gives this phenotype (38):
- Med1 (mediator complex subunit 1): Med1<tm1Jkr>/Med1<tm1Jkr> PMID:10747854
- Cdkn1c (cyclin dependent kinase inhibitor 1C): Cdkn1c<tm1Kat>/Cdkn1c<tm1Kat> PMID:11044465
- Erf (Ets2 repressor factor): Erf<tm1Gmav>/Erf<tm1Gmav> PMID:17502352
- Slc38a4 (solute carrier family 38, member 4): Slc38a4<em#Smtb>/Slc38a4<+> PMID:31570606; Slc38a4<em#Smtb>/Slc38a4<em#Smtb> PMID:31570606
- Jup (junction plakoglobin): Jup<tm1Ruiz>/Jup<tm1Ruiz> PMID:8858175
- Prdm1 (PR domain containing 1, with ZNF domain): Prdm1<tm2Rob>/Prdm1<tm2Rob> PMID:22987638
- Baiap2 (brain-specific angiogenesis inhibitor 1-associated protein 2): Baiap2<Gt(XG757)Byg>/Baiap2<Gt(XG757)Byg> PMID:28067313
- Mecr (mitochondrial trans-2-enoyl-CoA reductase): Mecr<tm1d(EUCOMM)Wtsi>/Mecr<tm1d(EUCOMM)Wtsi> PMID:28369354; Mecr<tm1.1(fabI)Akast>/Mecr<tm1.1(fabI)Akast> PMID:28369354
- Elp1 (elongator complex protein 1): Elp1<tm1.1Id>/Elp1<tm1.2Id> PMID:22922231
- Egln1 (egl-9 family hypoxia-inducible factor 1): Egln1<tm1Fong>/Egln1<tm1Fong> PMID:16966370
- Il11ra1 (interleukin 11 receptor subunit alpha 1): Il11ra1<tm1Gos>/Il11ra1<tm1Gos> PMID:9679067
- Chtop (chromatin target of PRMT1): Chtop<tm1a(EUCOMM)Wtsi>/Chtop<tm1a(EUCOMM)Wtsi> PMID:29539633
- Comt (catechol-O-methyltransferase): Comt<tm1Kara>/Comt<tm1Kara> PMID:18469803
- Pbrm1 (polybromo 1): Pbrm1<tm1Rtj>/Pbrm1<tm1Rtj> PMID:15601824
- Birc6 (baculoviral IAP repeat-containing 6): Birc6<tm1Sjen>/Birc6<tm1Sjen> PMID:15485903
- Map2k1 (mitogen-activated protein kinase kinase 1): Map2k1<Gt(ROSABetageo)J2Chrn>/Map2k1<Gt(ROSABetageo)J2Chrn> PMID:10209122
- Gjb5 (gap junction protein, beta 5): Gjb5<tm1Kwi>/Gjb5<tm1Kwi> PMID:17961533
- Esx1 (extraembryonic, spermatogenesis, homeobox 1): Esx1<tm1Bhr>/Esx1<tm1Bhr> PMID:9806555; Esx1<tm1Bhr>/Y PMID:9806555; Esx1<tm1Bhr>/Esx1<+> PMID:9806555
- Nodal (nodal growth differentiation factor): Nodal<TgR(MPSVNeo)413.dRob>/Nodal<TgR(MPSVNeo)413.dRob> PMID:11456449
- Dusp9 (dual specificity phosphatase 9): Dusp9<tm1Skey>/Dusp9<+> PMID:16135819; Dusp9<tm1Skey>/Y PMID:16135819
- Raf1 (Raf1 proto-oncogene, serine/threonine kinase): Raf1<tm1Zim>/Raf1<tm1Zim> PMID:9767153
- Arnt (aryl hydrocarbon receptor nuclear translocator): Arnt<tm1Mcs>/Arnt<tm1Mcs> PMID:11124810
- Chm (CHM Rab escort protein): Chm<tm1Jvdh>/Chm<+> PMID:15242790; Chm<tm1Jvdh>/Y PMID:15242790
- Ascl2 (achaete-scute family bHLH transcription factor 2): Ascl2<tm1Alj>/Ascl2<+> PMID:7773285
- Fbxw8 (F-box and WD-40 domain protein 8): Fbxw8<tm1Kei>/Fbxw8<tm1Kei> PMID:16880526
- Zfat (zinc finger and AT hook domain containing): Zfat<tm1Sawa>/Zfat<tm1Sawa> PMID:20660741
- Dlx3 (distal-less homeobox 3): Dlx3<tm1Mso>/Dlx3<tm1Mso> PMID:9874789
- Fgfr2 (fibroblast growth factor receptor 2): Fgfr2<tm1Cxd>/Fgfr2<tm1Cxd> PMID:9435295
- Braf (B-Raf proto-oncogene, serine/threonine kinase): Braf<tm1.1Sva>/Braf<tm1.1Sva> PMID:16432225
- Numb (NUMB endocytic adaptor protein): Numb<tm1.1Zili>/Numb<tm1.1Zili> PMID:11412999
- Zfp36l1 (zinc finger protein 36, C3H type-like 1): Zfp36l1<tm1Pjb>/Zfp36l1<tm1Pjb> PMID:15226444
- Myh9 (myosin, heavy polypeptide 9, non-muscle): Myh9<tm2(GFP/MYH10)Rsad>/Myh9<tm2(GFP/MYH10)Rsad> PMID:20679233; Myh9<tm4(GFP/MYH10/MYH9)Rsad>/Myh9<tm4(GFP/MYH10/MYH9)Rsad> PMID:20679233
- Syde1 (synapse defective 1, Rho GTPase, homolog 1 (C. elegans)): Syde1<tm1.1Hwch>/Syde1<tm1.1Hwch> PMID:27917469
- Stk11 (serine/threonine kinase 11): Stk11<tm1Tpm>/Stk11<tm1Tpm> PMID:11509733; Stk11<tm2.1Tpm>/Stk11<tm2.1Tpm> PMID:11509733
- Ncoa6 (nuclear receptor coactivator 6): Ncoa6<tm1.1Jkr>/Ncoa6<tm1.1Jkr> PMID:12446700
- Ldoc1 (regulator of NFKB signaling): Ldoc1<tm1.1Tmki>/Ldoc1<tm1.1Tmki> PMID:25468940; Ldoc1<tm1.1Tmki>/Y PMID:25468940
- Mpi (mannose phosphate isomerase): Mpi<Gt(OST90588)Lex>/Mpi<Gt(OST90588)Lex> PMID:16339137
- G6pdx (glucose-6-phosphate dehydrogenase X-linked): G6pdx<tm1Luz>/G6pdx<+> PMID:12169625

Further genes annotated to more specific terms (34):
Senp2, Csf2, Cited1, Elavl1, Ptp4a2, Hand1, Adgrg6, Tlk2, Adam17, Egfr, Ddx3x, Peg10, Pcgf6, Arid1a, Dlk1, Gjb3, Mapk14, Csde1, Rbpj, Esrrb, Prl7d1, Nrk, Hsd17b2, Foxd3, Plac1,
Alkbh1, Nipbl, Sp3, Socs3, C3, Hsf1, Akt1, Phlda2, Hdac8
